Relations of Homo sapiens INTS7 in curated interaction databases, through Pathway Commons

INTS7 interacts with ACTR5 (IntAct/BioGRID) [PMID 26496610]; ANLN (IntAct/BioGRID) [PMID 26496610]; BCAR1 (BioGRID) [PMID 33001583]; BRD4 (BioGRID) [PMID 30554943]; BUB3 (IntAct/BioGRID) [PMID 26496610]; CA8 (IntAct/BioGRID) [PMID 25910212]; CD14 (BioGRID) [PMID 33961781]; CD1A (BioGRID) [PMID 33961781]; CD226 (BioGRID) [PMID 33961781]; CD3D (BioGRID) [PMID 33961781]; CD79B (IntAct/BioGRID) [PMID 28514442, 33961781]; CKAP5 (IntAct/BioGRID) [PMID 26496610]; CLEC14A (IntAct/BioGRID) [PMID 28514442, 33961781]; CLEC4C (BioGRID) [PMID 33961781]; CTDP1 (BioGRID) [PMID 16239144]; DCP2 (BioGRID) [PMID 24778252]; DGCR2 (BioGRID) [PMID 33961781]; DLK1 (BioGRID) [PMID 26186194]; ELOA (BioGRID) [PMID 33298525]; ESR1 (IntAct/BioGRID) [PMID 31527615]; ESR2 (BioGRID) [PMID 29509190]; EVI2A (BioGRID) [PMID 33961781]; FAF2 (IntAct/BioGRID) [PMID 26186194, 28514442, 33961781]; FBXO7 (BioGRID) [PMID 27503909]; FGD1 (IntAct/BioGRID) [PMID 26496610].
INTS7 interacts with FNDC4 (IntAct/BioGRID) [PMID 26186194, 28514442, 33961781]; GOLT1B (IntAct/BioGRID) [PMID 26496610]; H4C1 (BioGRID) [PMID 30804502]; H4C11 (BioGRID) [PMID 30804502]; H4C12 (BioGRID) [PMID 30804502]; H4C13 (BioGRID) [PMID 30804502]; H4C14 (BioGRID) [PMID 30804502]; H4C15 (BioGRID) [PMID 30804502]; H4C16 (BioGRID) [PMID 30804502]; H4C2 (BioGRID) [PMID 30804502]; H4C3 (BioGRID) [PMID 30804502]; H4C4 (BioGRID) [PMID 30804502]; H4C5 (BioGRID) [PMID 30804502]; H4C6 (BioGRID) [PMID 30804502]; H4C8 (BioGRID) [PMID 30804502]; H4C9 (BioGRID) [PMID 30804502]; HLA-DPA1 (IntAct/BioGRID) [PMID 26186194, 28514442, 33961781]; HNF4A (BIND) [PMID 14988562]; HNRNPD (IntAct/BioGRID) [PMID 26496610]; HS3ST4 (BioGRID) [PMID 33961781]; IL13RA2 (IntAct/BioGRID) [PMID 28514442]; INTS1 (IntAct/BioGRID) [PMID 20133760, 26344197, 32647223]; INTS10 (IntAct/BioGRID) [PMID 16239144, 32647223]; INTS11 (IntAct/BioGRID) [PMID 26344197, 32647223]; INTS13 (IntAct/BioGRID) [PMID 26344197, 32647223].
INTS7 interacts with INTS14 (IntAct) [PMID 32647223]; INTS15 (BioGRID) [PMID 26344197]; INTS2 (BioGRID) [PMID 22939629, 26344197]; INTS3 (BioGRID) [PMID 20133760]; INTS4 (IntAct) [PMID 32647223]; INTS5 (BioGRID) [PMID 20133760, 26344197]; INTS6 (BioGRID) [PMID 20133760, 34004147]; INTS8 (BioGRID) [PMID 22939629]; INTS9 (IntAct) [PMID 32647223]; KCNE1 (BioGRID) [PMID 33961781]; KIF1C (IntAct/BioGRID) [PMID 26496610]; KLRG2 (BioGRID) [PMID 33961781]; LMBR1L (BioGRID) [PMID 31073040]; LRRC25 (BioGRID) [PMID 33961781]; MGARP (BioGRID) [PMID 33961781]; MGRN1 (IntAct/BioGRID) [PMID 28514442, 33961781]; MKI67 (IntAct/BioGRID) [PMID 26949251]; NHERF1 (BioGRID) [PMID 33961781]; NRG1 (IntAct/BioGRID) [PMID 26186194, 28514442, 33961781]; NTRK3 (IntAct/BioGRID) [PMID 28514442, 33961781]; OPALIN (BioGRID) [PMID 33961781]; ORAI1 (BioGRID) [PMID 33961781]; PALD1 (BioGRID) [PMID 33961781]; PAXIP1 (BioGRID) [PMID 22990118]; PDCD1 (IntAct/BioGRID) [PMID 28514442, 33961781].
INTS7 interacts with PIH1D1 (BioGRID) [PMID 28515276]; PLEKHA4 (BioGRID) [PMID 31091453]; PMEL (IntAct/BioGRID) [PMID 28514442, 33961781]; PML (IntAct/BioGRID) [PMID 26496610]; POLR2B (BioGRID) [PMID 35271311]; POLR2E (BioGRID) [PMID 35271311]; POLR2F (BioGRID) [PMID 35271311]; POLR2K (BioGRID) [PMID 35271311]; PPP2CA (IntAct/BioGRID) [PMID 28330616, 35271311]; PPP2R1A (IntAct/BioGRID) [PMID 28330616]; PRKCSH (BioGRID) [PMID 26186194]; RALA (IntAct/BioGRID) [PMID 26496610]; RPAP2 (BioGRID) [PMID 17643375]; SCN3B (IntAct/BioGRID) [PMID 28514442, 33961781]; SEM1 (BioGRID) [PMID 16239144, 35271311]; SLAMF1 (BioGRID) [PMID 26186194, 33961781]; SOX2 (IntAct/BioGRID) [PMID 23667531]; SPACA1 (IntAct/BioGRID) [PMID 26186194, 28514442, 33961781]; SSBP1 (BioGRID) [PMID 21659603]; SSRP1 (BioGRID) [PMID 35271311]; STING1 (IntAct) [PMID 29251827]; SUPT5H (BioGRID) [PMID 35271311]; SYNCRIP (IntAct/BioGRID) [PMID 26496610]; TACSTD2 (BioGRID) [PMID 33961781]; TANK (IntAct/BioGRID) [PMID 30561431].
INTS7 interacts with TIPARP (BioGRID) [PMID 35439318]; TMEFF1 (IntAct/BioGRID) [PMID 26186194, 28514442, 33961781]; TMEM154 (BioGRID) [PMID 33961781]; TMEM74 (BioGRID) [PMID 33961781]; TMEM9 (BioGRID) [PMID 33961781]; TNFRSF17 (IntAct/BioGRID) [PMID 28514442, 33961781]; TNFSF8 (BioGRID) [PMID 33961781]; TOR1AIP2 (IntAct/BioGRID) [PMID 28514442, 33961781]; TRIM25 (BioGRID) [PMID 29117863]; TRIM52 (BioGRID) [PMID 33961781]; TRIM67 (BioGRID) [PMID 36215168]; UBQLN2 (BioGRID) [PMID 33277362]; UPK2 (BioGRID) [PMID 33961781]; VPS26A (IntAct/BioGRID) [PMID 26496610]; VSIG1 (IntAct/BioGRID) [PMID 28514442, 33961781]; VSIG4 (IntAct/BioGRID) [PMID 26186194, 28514442, 33961781]; VSTM1 (BioGRID) [PMID 33961781]; ZP2 (BioGRID) [PMID 33961781].
INTS7 is in a complex with BRCA2 (CORUM) [PMID 16239144]; INTS1 (IntAct/CORUM) [PMID 14681455, 16239144, 32647223, 32697989, 33548203]; INTS10 (IntAct/CORUM) [PMID 14681455, 16239144, 32647223, 32697989, 33548203]; INTS11 (IntAct/CORUM) [PMID 14681455, 16239144, 32647223, 32697989, 33548203]; INTS12 (IntAct/CORUM) [PMID 14681455, 16239144, 32647223, 32697989, 33548203]; INTS13 (IntAct) [PMID 14681455, 32647223, 32697989, 33548203]; INTS14 (IntAct) [PMID 14681455, 32647223, 32697989, 33548203]; INTS2 (IntAct/CORUM) [PMID 14681455, 16239144, 32647223, 32697989, 33548203]; INTS3 (IntAct/CORUM) [PMID 14681455, 16239144, 32647223, 32697989, 33548203]; INTS4 (IntAct/CORUM) [PMID 14681455, 16239144, 32647223, 32697989, 33548203]; INTS5 (IntAct/CORUM) [PMID 14681455, 16239144, 32647223, 32697989, 33548203]; INTS6 (IntAct/CORUM) [PMID 14681455, 16239144, 32647223, 32697989, 33548203]; INTS8 (IntAct/CORUM) [PMID 14681455, 16239144, 32647223, 32697989, 33548203]; INTS9 (IntAct/CORUM) [PMID 14681455, 16239144, 32647223, 32697989, 33548203]; LENG8 (CORUM) [PMID 16239144]; POLR2A (CORUM) [PMID 16239144]; POLR2B (CORUM) [PMID 16239144]; SAC3D1 (CORUM) [PMID 16239144]; SEM1 (CORUM) [PMID 16239144].